B-lymphocyte cell line
Mus musculus, TISSUES (Jensen lab), knowledge channel; confidence from 1 to 5

Identifier: BTO:0001522
Aspect: BrendaTissueOBO

Genes annotated directly: confidence 4, UniProtKB-RC (16):
- Cd80 (CD80 antigen)
- Nfkbib (nuclear factor of kappa light polypeptide gene enhancer in B cells inhibitor, beta)
- Fhod1 (formin homology 2 domain containing 1)
- Ssrp1 (structure specific recognition protein 1)
- Ly86 (lymphocyte antigen 86)
- Tmem176b (transmembrane protein 176B)
- Mmp12 (matrix metallopeptidase 12)
- Siae (sialic acid acetylesterase)
- Pias1 (protein inhibitor of activated STAT 1)
- Hspa9 (heat shock protein family A (Hsp70) member 9)
- Cd38 (CD38 antigen)
- Pou2f2 (POU domain, class 2, transcription factor 2)
- Ppp2r3c (protein phosphatase 2, regulatory subunit B'', gamma)
- Cd79b (CD79B antigen)
- Blk (Blk proto-oncogene, Src family tyrosine kinase)
- Zik1 (zinc finger protein interacting with K protein 1)
